Disease: Myopia 23, Autosomal Recessive
Species: Homo sapiens
Database: Rat Genome Database disease ontology annotations
Identifier: DOID:9001833
Synonyms: myopia-23; MYP23
Parent terms: is a myopia
Evidence codes: IAGP association of genotype and phenotype

Genes annotated directly (1):
- LRPAP1 (LDL receptor related protein associated protein 1): IAGP from ClinVar; IAGP from OMIM; IAGP from ClinVar PMID:23830514; 2 more
